Organism: Rattus norvegicus
Source: Gene Ontology annotations
Aspect: biological process
Evidence codes: IBA biological aspect of ancestor; IDA direct assay; IEA electronic annotation; ISO sequence orthology; ISS sequence or structural similarity; TAS traceable author statement

Genes annotated directly (9):
- Chmp2a (charged multivesicular body protein 2A): involved in, IBA; ISO
- Nae1 (NEDD8 activating enzyme E1 subunit 1): involved in, IEA; ISS; ISO
- Nedd8 (NEDD8 ubiquitin like modifier): acts upstream of or within, ISO | involved in, IDA PMID:17950367; IBA; ISO
- Rbx1 (ring-box 1): involved in, ISO
- Rnf7 (ring finger protein 7): involved in, IEA; ISO
- Trim40 (tripartite motif-containing 40): involved in, IEA; ISO
- Uba3 (ubiquitin-like modifier activating enzyme 3): involved in, TAS PMID:11818503; IEA; IBA; ISO
- Ube2f (ubiquitin-conjugating enzyme E2F (putative)): involved in, ISS; IBA; IEA; ISO
- Ube2m (ubiquitin-conjugating enzyme E2M): involved in, IBA; ISO

GO term: protein neddylation
Covalent attachment of the ubiquitin-like protein NEDD8 (RUB1) to another protein.
Identifier: GO:0045116
Synonyms: RUB1-protein conjugation
Parent terms: is a protein modification by small protein conjugation
